Organism: Mus musculus
Source: miEAA, miRBase Chromosomes mature

microRNAs (82):
- mmu-miR-21b
- mmu-miR-12195-3p
- mmu-miR-3963
- mmu-miR-190b-3p
- mmu-miR-124-5p
- mmu-miR-6381
- mmu-miR-302b-5p
- mmu-miR-7007-3p
- mmu-miR-186-3p
- mmu-miR-16-5p
- mmu-miR-3093-3p
- mmu-miR-367-3p
- mmu-miR-302c-3p
- mmu-miR-760-5p
- mmu-miR-8120
- mmu-miR-8099
- mmu-miR-15b-5p
- mmu-miR-1905
- mmu-miR-7013-5p
- mmu-miR-9b-5p
- mmu-miR-6481
- mmu-miR-7008-3p
- mmu-miR-302c-5p
- mmu-miR-7225-5p
- mmu-miR-7657-3p
- mmu-miR-6377
- mmu-miR-367-5p
- mmu-miR-760-3p
- mmu-miR-7657-5p
- mmu-let-7j
- mmu-miR-3092-5p
- mmu-miR-551b-3p
- mmu-miR-6379
- mmu-miR-137-3p
- mmu-miR-9-5p
- mmu-miR-1897-5p
- mmu-miR-7012-3p
- mmu-miR-16-2-3p
- mmu-miR-551b-5p
- mmu-miR-7225-3p
- mmu-miR-302a-3p
- mmu-miR-7009-5p
- mmu-miR-9-3p
- mmu-miR-7010-5p
- mmu-miR-7009-3p
- mmu-miR-7012-5p
- mmu-miR-92b-5p
- mmu-miR-3092-3p
- mmu-miR-124b-3p
- mmu-miR-7008-5p
- mmu-miR-12194-3p
- mmu-miR-7011-5p
- mmu-miR-466q
- mmu-miR-7013-3p
- mmu-miR-137-5p
- mmu-miR-1956
- mmu-miR-669n
- mmu-miR-7007-5p
- mmu-miR-466k
- mmu-miR-302a-5p
- mmu-miR-7014-5p
- mmu-miR-302d-5p
- mmu-miR-7011-3p
- mmu-miR-7014-3p
- mmu-miR-124-3p
- mmu-miR-190b-5p
- mmu-miR-302d-3p
- mmu-miR-3093-5p
- mmu-miR-1897-3p
- mmu-miR-9b-3p
- mmu-miR-6378
- mmu-miR-1895
- mmu-miR-12195-5p
- mmu-miR-3473h-5p
- mmu-miR-7010-3p
- mmu-miR-186-5p
- mmu-miR-6380
- mmu-miR-7669-5p
- mmu-miR-92b-3p
- mmu-miR-15b-3p
- mmu-miR-7669-3p
- mmu-miR-302b-3p

microRNA set: Chromosome 3
